amidophosphoribosyltransferase activity
Arabidopsis thaliana, Gene Ontology annotations

Catalysis of the reaction: 5-phospho-beta-D-ribosylamine + L-glutamate + diphosphate = 5-phospho-alpha-D-ribose 1-diphosphate + L-glutamine + H2O.

Identifier: GO:0004044
Parent terms: is a pentosyltransferase activity
Aspect: molecular function
Evidence codes: IBA biological aspect of ancestor; IEA electronic annotation; IMP mutant phenotype; ISS sequence or structural similarity

Genes annotated directly (3):
- ASE1 (GLN phosphoribosyl pyrophosphate amidotransferase 1): enables, IEA; IBA; ISS PMID:7948903
- ASE2 (GLN phosphoribosyl pyrophosphate amidotransferase 2): enables, IMP PMID:14977588; IEA; IBA
- ASE3 (GLN phosphoribosyl pyrophosphate amidotransferase 3): enables, IEA; IBA
